Organism: Homo sapiens
Source: Harmonizome dataset HMDB Metabolites of Enzymes
Set type: metabolite
Association: protein-metabolite associations by manual literature curation
Measurement: association by literature curation

Genes (34):
CD36, MOGAT1, APOC3, DGAT1, DGAT2, PNLIPRP2, CPT1B, MOGAT2, LPL, LIPF, CES1, APOA4, CETP, P4HB, LIPA, CPT1A, LIPC, PLB1, APOE, MOGAT3, MGLL, LIPE, PNPLA4, APOB, MTTP,
PNLIPRP1, SLC27A1, CPT2, APOA5, APOA1, PNLIP, CEL, PNPLA3, LIPG

Gene set: TG(18:1(9Z)/16:1(9Z)/20:2n6)
Link: http://www.hmdb.ca/metabolites/HMDB49868
